# PPP1R14C

Organism: Homo sapiens
Source: miEAA, miRTarBase mature

microRNAs (40):
hsa-miR-301a-3p, hsa-miR-3666, hsa-miR-191-5p, hsa-miR-130b-3p, hsa-miR-526b-3p, hsa-miR-520b-3p, hsa-miR-181b-2-3p, hsa-miR-520f-3p, hsa-miR-181b-3p, hsa-miR-134-3p, hsa-miR-548v, hsa-miR-454-3p, hsa-miR-6073, hsa-miR-4420, hsa-miR-29c-3p, hsa-miR-6757-3p, hsa-miR-222-3p, hsa-miR-520e-3p, hsa-miR-130a-3p, hsa-miR-6768-5p, hsa-miR-3681-3p, hsa-miR-142-3p, hsa-miR-4671-3p, hsa-miR-187-5p, hsa-miR-4672,
hsa-miR-340-5p, hsa-miR-3166, hsa-miR-4743-3p, hsa-miR-221-3p, hsa-miR-301b-3p, hsa-miR-302c-3p, hsa-miR-4652-3p, hsa-miR-30d-5p, hsa-miR-7114-5p, hsa-miR-128-3p, hsa-miR-4295, hsa-miR-520c-3p, hsa-miR-6890-3p, hsa-miR-216a-3p, hsa-miR-653-3p
